# platelet activating factor biosynthetic process

Organism: Rattus norvegicus
Source: Gene Ontology annotations
Aspect: biological process
Evidence codes: IDA direct assay; IEA electronic annotation; ISO sequence orthology; ISS sequence or structural similarity

The chemical reactions and pathways resulting in the formation of platelet activating factor, 1-O-alkyl-2-acetyl-sn-glycerol 3-phosphocholine, where alkyl = hexadecyl or octadecyl. Platelet activating factor is an inflammatory mediator released from a variety of cells in response to various stimuli.

Genes annotated directly (5):
- Pla2g5 (phospholipase A2, group V): involved in, IDA PMID:11106649
- Lpcat2 (lysophosphatidylcholine acyltransferase 2): involved in, ISS; ISO
- Pla2g4c (phospholipase A2 group IVC): involved in, IEA; ISO
- Chpt1 (choline phosphotransferase 1): involved in, IEA; ISO
- Pla2g4a (phospholipase A2 group 4A): involved in, ISO

Identifier: GO:0006663
Synonyms: PAF biosynthesis; PAF biosynthetic process; platelet activating factor anabolism; platelet activating factor biosynthesis; platelet activating factor formation; platelet activating factor synthesis
Parent terms: is a ether lipid biosynthetic process; is a platelet activating factor metabolic process; is a glycerophospholipid biosynthetic process
